Organism: Homo sapiens
Source: PathWhiz, Enrichment Map gene sets

Genes (47):
ABCC8 ABCC9 ADRB1 ALG10B ATP1A1 ATP1A2 ATP1A3 ATP1A4 ATP1B1 ATP1B2 ATP1B3 ATP1B4 ATP2A2 CACNA1C CACNA1G CACNA1H CACNA2D2 CACNB1 CHRM2 DLG1 FXYD2 HCN4 KCNA5 KCND3 KCNE1
KCNE2 KCNH2 KCNIP2 KCNJ11 KCNJ2 KCNJ3 KCNJ4 KCNJ5 KCNJ8 KCNK1 KCNQ1 PLN PRKACA PRKAR1A RYR2 SCN5A SLC8A1 SNTA1 SNTB1 SNTB2 TPM1 TPM2

Pathway: Practolol Action Pathway
Identifier: PW000646
